microRNA set: GAPVD1
Species: Homo sapiens
Database: miEAA, miRTarBase mature

microRNAs (104):
- hsa-miR-767-5p
- hsa-miR-873-3p
- hsa-miR-6510-3p
- hsa-miR-6809-3p
- hsa-miR-197-3p
- hsa-miR-1285-3p
- hsa-miR-30c-2-3p
- hsa-miR-6883-5p
- hsa-miR-661
- hsa-miR-7158-3p
- hsa-miR-6785-5p
- hsa-miR-3187-5p
- hsa-miR-1260a
- hsa-miR-6851-5p
- hsa-miR-6888-5p
- hsa-miR-4689
- hsa-miR-30b-3p
- hsa-miR-6888-3p
- hsa-miR-6513-5p
- hsa-miR-4728-5p
- hsa-miR-6745
- hsa-miR-3672
- hsa-miR-3679-5p
- hsa-miR-4280
- hsa-miR-3692-3p
- hsa-miR-3664-5p
- hsa-miR-371a-5p
- hsa-miR-34a-5p
- hsa-miR-455-3p
- hsa-miR-1236-3p
- hsa-miR-7106-5p
- hsa-miR-203b-3p
- hsa-miR-6515-3p
- hsa-miR-6779-5p
- hsa-miR-6858-5p
- hsa-miR-492
- hsa-miR-6788-5p
- hsa-miR-4753-3p
- hsa-miR-6799-5p
- hsa-miR-4687-5p
- hsa-miR-140-3p
- hsa-miR-3122
- hsa-miR-372-5p
- hsa-miR-6807-5p
- hsa-miR-3689a-3p
- hsa-miR-4522
- hsa-miR-887-5p
- hsa-miR-129-2-3p
- hsa-miR-6873-3p
- hsa-miR-6880-5p
- hsa-miR-3120-5p
- hsa-miR-616-5p
- hsa-miR-377-5p
- hsa-miR-450a-1-3p
- hsa-miR-3165
- hsa-miR-129-1-3p
- hsa-miR-98-5p
- hsa-miR-196a-3p
- hsa-miR-5189-5p
- hsa-miR-412-3p
- hsa-let-7b-5p
- hsa-miR-1273h-5p
- hsa-miR-6086
- hsa-miR-6860
- hsa-miR-6134
- hsa-miR-3605-5p
- hsa-miR-3913-5p
- hsa-miR-363-5p
- hsa-miR-3192-5p
- hsa-miR-939-3p
- hsa-miR-371b-5p
- hsa-miR-6516-5p
- hsa-miR-6886-3p
- hsa-miR-1185-5p
- hsa-miR-3689c
- hsa-miR-3915
- hsa-miR-6779-3p
- hsa-miR-7847-3p
- hsa-miR-30c-1-3p
- hsa-miR-3689d
- hsa-miR-3689b-3p
- hsa-miR-21-5p
- hsa-miR-373-5p
- hsa-miR-7110-3p
- hsa-miR-6845-3p
- hsa-miR-6802-3p
- hsa-miR-1260b
- hsa-miR-6780a-5p
- hsa-miR-6754-3p
- hsa-miR-6864-3p
- hsa-miR-942-5p
- hsa-miR-4433a-3p
- hsa-miR-30c-5p
- hsa-miR-136-5p
- hsa-miR-5186
- hsa-miR-1224-3p
- hsa-miR-6499-3p
- hsa-miR-612
- hsa-miR-155-5p
- hsa-miR-3143
- hsa-miR-149-3p
- hsa-miR-6817-3p
- hsa-miR-302c-5p
- hsa-miR-1224-5p
